acetylcholine-mediated vasodilation involved in regulation of systemic arterial blood pressure
Mus musculus, Gene Ontology annotations

The process in which acetylcholine signaling causes vasodilation, resulting in a change in blood pressure.

Identifier: GO:0003069
Synonyms: vasodilation by acetylcholine involved in regulation of systemic arterial blood pressure
Parent terms: is a negative regulation of systemic arterial blood pressure; is a vasodilation; part of regulation of systemic arterial blood pressure by acetylcholine
Aspect: biological process
Evidence codes: IMP mutant phenotype

Genes annotated directly (1):
- Sod2 (superoxide dismutase 2, mitochondrial): acts upstream of or within, IMP PMID:16873728
